insulin-like growth factor II binding (GO:0031995)
Danio rerio, FishEnrichr library GO Molecular Function 2018

Set type: genes annotated to a Gene Ontology molecular function

Genes (10):
- igf2r (insulin like growth factor 2 receptor)
- igfbp1a (insulin like growth factor binding protein 1a)
- igfbp1b (insulin like growth factor binding protein 1b)
- igfbp2a (insulin like growth factor binding protein 2a)
- igfbp2b (insulin like growth factor binding protein 2b)
- igfbp3 (insulin like growth factor binding protein 3)
- igfbp5a (insulin like growth factor binding protein 5a)
- igfbp5b (insulin like growth factor binding protein 5b)
- igfbp6a (insulin like growth factor binding protein 6a)
- igfbp6b (insulin like growth factor binding protein 6b)
